Organism: Homo sapiens
Source: Harmonizome dataset GO Biological Process Annotations 2025
Set type: biological process
Association: gene-biological process associations from curated gene annotations
Measurement: association by literature curation

Genes (22):
- ACVR1 (activin A receptor type 1)
- ACVR2A (activin A receptor type 2A)
- ACVRL1 (activin A receptor like type 1)
- ADAMTS12 (ADAM metallopeptidase with thrombospondin type 1 motif 12)
- ADAMTS7 (ADAM metallopeptidase with thrombospondin type 1 motif 7)
- BMP2 (bone morphogenetic protein 2)
- BMP4 (bone morphogenetic protein 4)
- BMP6 (bone morphogenetic protein 6)
- BMP7 (bone morphogenetic protein 7)
- BMPR1A (bone morphogenetic protein receptor type 1A)
- BMPR1B (bone morphogenetic protein receptor type 1B)
- BMPR2 (bone morphogenetic protein receptor type 2)
- DLX1 (distal-less homeobox 1)
- GDF2 (growth differentiation factor 2)
- HJV (hemojuvelin BMP co-receptor)
- PHOX2B (paired like homeobox 2B)
- SFRP1 (secreted frizzled related protein 1)
- SMAD4 (SMAD family member 4)
- SMAD9 (SMAD family member 9)
- SOX9 (SRY-box transcription factor 9)
- TMEM100 (transmembrane protein 100)
- VSTM2A (V-set and transmembrane domain containing 2A)

Gene list: response to BMP
Any process that results in a change in state or activity of a cell or an organism (in terms of movement, secretion, enzyme production, gene expression, etc.) as a result of a bone morphogenetic protein (BMP) stimulus. (Gene Ontology, GO_0071772)
Link: http://amigo.geneontology.org/amigo/term/GO:0071772
